# PMC5482641 F3

Organism: Homo sapiens
Source: Enrichr library PFOCR Pathways 2023
Set type: genes read from a pathway figure of a published paper
Resource: https://pfocr.wikipathways.org/

Genes (26):
BGN, CDH3, CEBPA, CFD, CGB3, COL13A1, COL18A1, COL4A1, CP, CPS1, CTSS, DNASE2, GJB3, HPGD, IFITM1, IRF7, KYNU, PRSS2, S100A9, SERPINB1, SERPINB1A, SMAD1, SMAD5, ST14, STEAP1,
UNG

Study: PMC5482641
